Organism: Homo sapiens
Source: Enrichr library Jensen COMPARTMENTS
Set type: proteins located in a subcellular compartment
Resource: http://compartments.jensenlab.org/

Genes (20):
- POLG (DNA polymerase gamma, catalytic subunit)
- TCHH (trichohyalin)
- SAA1 (serum amyloid A1)
- FLG (filaggrin)
- MYO15A (myosin XVA)
- CIPC (CLOCK interacting pacemaker)
- VPS13B (vacuolar protein sorting 13 homolog B)
- B2M (beta-2-microglobulin)
- MANBA (mannosidase beta)
- MAN2C1 (mannosidase alpha class 2C member 1)
- CNTN5 (contactin 5)
- EGR3 (early growth response 3)
- S100A8 (S100 calcium binding protein A8)
- PGK1 (phosphoglycerate kinase 1)
- HPR (haptoglobin-related protein)
- ADSL (adenylosuccinate lyase)
- CCDC22 (CCC complex scaffolding subunit CCDC22)
- TPI1 (triosephosphate isomerase 1)
- ACADS (acyl-CoA dehydrogenase short chain)
- SCAF4 (SR-related CTD associated factor 4)

Gene set: Scaffoldin complex
